Relations of Homo sapiens RAMP2 in MSigDB transcription factor motif sets, through Pathway Commons

RAMP2 has its expression controlled by CBFA2T2; CBFA2T3; ETS2; HIF1A; IL10; MAX; MAZ; MEIS1; MYC; MYCN; NR1H4; REPIN1; RUNX1; SP1; TFAP4; TGIF1.